Organism: Drosophila melanogaster
Source: Alliance of Genome Resources disease annotations
Evidence codes: IEA electronic annotation

Associated genes (1):
- Cdk4 (Cyclin-dependent kinase 4): implicated via orthology, IEA based on CDK6 (Hsa)

Disease: primary autosomal recessive microcephaly 12
A primary autosomal recessive microcephaly that has material basis in homozygous or compound heterozygous mutation in the CDK6 gene on chromosome 7q21.
Identifier: DOID:0070284
Synonyms: CDK6-related condition; MCPH12
Parent terms: is a autosomal recessive primary microcephaly
